Organism: Homo sapiens
Source: Probes & Drugs

Targets (4):
- AVPR1A (arginine vasopressin receptor 1A): biochemical pActivity 5.89
- AVPR1B (arginine vasopressin receptor 1B): cellular pActivity 9.04
- AVPR2 (arginine vasopressin receptor 2): biochemical pActivity 7.12
- OXTR (oxytocin receptor): cellular pActivity 7.43

Compound: D[Orn4,Orn8]VP
